Gene set: UPCISCC029A
Species: Homo sapiens
Database: Harmonizome dataset DepMap CRISPR Gene Dependency
Description: Oral Cavity Squamous Cell Carcinoma cell line (Cancer Dependency Map)
Link: https://depmap.org/portal/cell_line/ACH-001691
Set type: cell line
Association: gene-cell line associations by sensitivity of cell line to gene knockdown
Measurement: relative cell proliferation

Genes (404):
DCAF12, TRAM2, SDC4, FNDC3B, ARK2C, SIGLEC15, PPP2R5E, DIPK2A, LIF, ELOA2, SLC39A1, ANKS1A, B3GALT6, C10orf120, ABHD14A, NUDCD2, SAMD14, CD44, UBXN1, MLF2, AQP1, TRIO, KIFC1, PFN3, RBMXL2,
ERI3, LTBP1, MARCKS, POU4F2, ATG4B, ZIC2, PDGFRB, FOXC2, TBC1D2B, COPS7A, HYAL3, IGSF5, FRMD6, LHCGR, NALF2, RNH1, SRPK1, LRRC51, FRRS1L, PTPN12, MARK4, POC5, ERO1B, NUMB, PRDX1,
TRIM56, TP53INP2, IFI27L1, PPIP5K2, GABARAP, FGF19, RASSF8, NPY2R, MAGEA6, PCDHGA1, TMED6, DGCR2, MFHAS1, PLEKHA5, LRP11, TMEM54, NEURL4, PDE1B, MUC12, ANKAR, GFRA4, HHIPL1, BTBD2, PTPRF, PDZD11,
TIAL1, ATG16L1, ZNF488, FAM171A2, WNT10B, ATG101, TMEM234, ESCO1, PHACTR4, RNF144A, RAD23B, UBTD1, PTPN1, FGFR1, FAM167B, CLEC11A, SMC1B, ZFP90, PSTPIP2, FRS2, RASAL2, TNFAIP3, B3GAT3, C11orf68, BICDL2,
ARPC5, ADAM11, CPNE4, SAP25, SGPP1, PRSS21, GCAT, DHH, SIRPD, PRPH, SMAD3, ATG9A, NACC1, TNR, AOAH, PPP1R35, TOMM20L, SHANK1, PAQR4, HBM, OR6C3, KCNIP2, B4GALT7, APEX2, EIF4EBP3,
TFCP2L1, UBALD1, CFAP90, NT5C1B, ZNF575, LTB4R2, LRRN4CL, LPAR3, TEDDM1, FAAH2, EXTL3, ZNF2, MMP25, SOCS3, IGFL4, GRN, PCYOX1, SLC10A2, LYPD3, SLC35F6, LOXHD1, GNB1, TLCD2, TIGD7, KREMEN2,
PUM1, EGFL7, AOC2, PLK5, FAAH, ATG5, TAP1, JUN, TXNDC9, GPRC5B, CYREN, RPS6KA3, MYEOV, LRRC26, MRGPRD, RASA4B, OTULIN, TTC9, LILRA2, C19orf67, ADAD2, DCAF8L2, USP43, ALDH9A1, POTEM,
APLN, RB1CC1, PFDN4, STON1, ZSCAN25, REV1, PYCR3, RPL3L, TECR, PLSCR5, CSRNP3, EXT2, CD33, GANAB, TRIP13, TNXB, RTP4, AGPAT4, KLHDC8B, SNTB1, UBALD2, STAC3, NET1, PURA, FBXW10,
DPY19L2, ABI1, SLC22A16, TMCO6, PRKAR2A, DPP8, CNTNAP3B, INPPL1, VAT1, ZFP91, EHD4, NIPSNAP3A, ZFAND2A, FERD3L, SLC16A7, E2F7, DAG1, PDYN, BTBD6, HMMR, TBC1D30, SFXN3, TUBB6, NACC2, FADD,
ZEB1, SLC35B2, SDC3, TP53BP2, NCSTN, ZNF20, EXT1, TBPL1, POC1A, USP29, CALY, PPFIA1, DYM, SNX15, SLC4A10, KCNK7, NRSN2, EBF4, XYLT2, ELMO1, FAM120AOS, DPM1, LRRC34, CDC42BPG, ATAD2,
DNAJC5, OR6K3, USH1G, USP16, MUC16, TBXA2R, CYP3A4, NAA40, RAX2, C10orf71, LARP1, DLG5, KRTAP5-9, C19orf44, ITIH3, JTB, ZNF517, IGFALS, WNT3, PHF23, HOXC13, PER1, OR6C75, SEMA3D, ZBTB44,
SENP1, FOXF1, CCS, DUSP28, PPDPF, SH3RF1, FRMD4A, RNF114, EPS8L1, MAPK13, WDR93, HSD17B14, ATG12, ZXDC, TESMIN, ATOSA, PDGFA, KLHL25, CCDC42, MEGF9, POC1B, ZNF236, BAZ2A, FBXW5, SPACDR,
HDAC4, CRTAP, LAMA4, BAD, PLN, NIBAN1, ZC3H12A, NMS, SIGLEC5, CMIP, MOSPD3, SOCS4, FAM174B, CRK, KCNJ10, CPLX1, MAN2A2, AKAP1, SEZ6L, NEMF, TEDC1, WFDC2, ZNF473, RBM18, TOMM6,
ARMC5, MAFK, ZFP36L1, SEC16B, PCDHA9, OR8I2, PTP4A3, HAS1, NYAP1, PAPLN, PRKCQ, DPF3, VAMP2, ITGA2B, OR10J1, RPRM, VPS4A, ELAPOR1, CCDC136, TPO, TESC, CALML4, UBXN11, SYNJ2, SLC36A2,
MAPK8, ANO7, ARF3, KATNAL2, GNG11, TRIM8, ASPRV1, MELTF, PROK2, PPP3CC, TNIP1, ZKSCAN1, UNC5C, NHLRC4, POU2F1, DNAJC13, SLMAP, FIS1, UBAP1L, AHSP, MARK2, DOLK, KIF7, CLPSL2, ITGB7,
SLC15A3, HLA-DOA, NKG7, OR9G1, CALML6, FABP2, EPS8, SNORC, CYP2R1, ANKRD18A, WDR59, GPANK1, PARN, CANT1, STT3B, LRRC3, CDIP1, BCDIN3D, PCDHA6, MORN4, ETV6, OR1G1, NACA2, PFKFB4, TRIR,
RBFOX2, KIF25, ERMAP, NELL2
